negative regulation of synaptic transmission, glutamatergic
Rattus norvegicus, Gene Ontology annotations

Any process that stops, prevents, or reduces the frequency, rate or extent of glutamatergic synaptic transmission, the process of communication from a neuron to another neuron across a synapse using the neurotransmitter glutamate.

Identifier: GO:0051967
Synonyms: down regulation of synaptic transmission, glutamatergic; down-regulation of synaptic transmission, glutamatergic; downregulation of synaptic transmission, glutamatergic
Parent terms: is a negative regulation of synaptic transmission; is a regulation of synaptic transmission, glutamatergic
Regulates: negatively regulates synaptic transmission, glutamatergic
Aspect: biological process
Evidence codes: IBA biological aspect of ancestor; IDA direct assay; IEA electronic annotation; IMP mutant phenotype; ISO sequence orthology; ISS sequence or structural similarity

Genes annotated directly (14):
- Pla2g6 (phospholipase A2 group VI): involved in, IMP PMID:15132431
- Drd3 (dopamine receptor D3): involved in, IBA
- Atad1 (ATPase family, AAA domain containing 1): involved in, ISS; ISO
- Mdga2 (MAM domain containing glycosylphosphatidylinositol anchor 2): involved in, ISS; ISO
- Myo5a (myosin VA): involved in, IMP PMID:27771352
- Adora1 (adenosine A1 receptor): involved in, IDA PMID:16481441
- Grik3 (glutamate ionotropic receptor kainate type subunit 3): involved in, IDA PMID:16420445; IEA
- Prkn (parkin RBR E3 ubiquitin protein ligase): involved in, IMP PMID:19033459
- Drd2 (dopamine receptor D2): acts upstream of or within, ISO | involved in, IBA
- Grik1 (glutamate ionotropic receptor kainate type subunit 1): acts upstream of or within, ISO | involved in, IDA PMID:17395219; IEA
- Htr2a (5-hydroxytryptamine receptor 2A): involved in, IMP PMID:17016851
- Htr1b (5-hydroxytryptamine receptor 1B): involved in, IMP PMID:17392733
- Grik2 (glutamate ionotropic receptor kainate type subunit 2): acts upstream of or within, ISO | involved in, IDA PMID:16420445; IEA
- Npy2r (neuropeptide Y receptor Y2): involved in, IMP PMID:16190896
